Organism: Homo sapiens
Source: miEAA, miRTarBase mature

microRNAs (10):
hsa-miR-1976, hsa-miR-2115-5p, hsa-miR-370-3p, hsa-miR-516a-3p, hsa-miR-516b-3p, hsa-miR-5193, hsa-miR-587, hsa-miR-660-3p, hsa-miR-6893-3p, hsa-miR-7162-5p

microRNA set: LINGO2
